Organism: Arabidopsis thaliana
Source: Gene Ontology annotations
Aspect: biological process
Evidence codes: IEA electronic annotation

Genes annotated directly (1):
- SUC5 (Major facilitator superfamily protein): involved in, IEA

GO term: biotin transport
The directed movement of biotin into, out of or within a cell, or between cells, by means of some agent such as a transporter or pore. Biotin is cis-tetrahydro-2-oxothieno(3,4-d)imidazoline-4-valeric acid; the (+) enantiomer is very widely distributed in cells and serves as a carrier in a number of enzymatic beta-carboxylation reactions.
Identifier: GO:0015878
Synonyms: vitamin B7 transport; vitamin H transport
Parent terms: is a monocarboxylic acid transport; is a vitamin transport; is a nitrogen compound transport; is a sulfur compound transport
